Organism: Mus musculus
Source: MSigDB 2026.2.Mm, Mammalian Phenotype Ontology

Members (280):
Psmc2, Usp53, Kif21b, Dusp26, Pex3, Ppie, Kdm4b, Serpina1f, Lepr, Dmd, Comt, Tbc1d2b, Akap7, Tarbp1, Ntf5, Ada, Cpb1, Slc38a10, Trex1, Arhgef2, Plxnc1, Sla2, Sdc4, Dbil5, Timm8a1,
Itsn1, Ccnt1, Eftud2, Tmem60, Cracdl, Irf8, Chaf1b, Plvap, Rhpn1, Nme7, Rrbp1, Gdf11, Etv6, Tmprss2, Rab28, Zfand6, Cd276, Zfand3, Baz1b, Nagk, Tex261, Sirt4, Fbxl19, Aim2, Mmaa,
Zfp558, Gys2, Arpc1b, Itch, Oaz2, Ddx6, Prps1, Fam163a, Duoxa2, Col16a1, Aqp3, Tns2, Gse1, Snip1, Myl12b, Parvb, Ccl3, Pkn2, Esco1, Fbxl3, Gzf1, Sidt2, Loxl1, Efcab7, Gcdh,
Sytl3, Ctdspl, Sun1, Lrrfip1, Ap1ar, Nlrp2, Fgf2, Topors, Dnajc30, Casq1, Tram2, Adnp2, Aldh2, Rcc2, Cyp39a1, Mir129-2, Fgf20, Dbn1, Pkd1, Hibadh, Slco1b2, Arpc4, Vkorc1l1, Dnah1, Cyb561,
Miga2, Tff1, Cldnd2, Slc35d1, Ccdc18, Cep19, Lypla1, Lsm8, Lonrf2, Clock, Aak1, Lratd2, Neu1, Tctn3, Ppbp, Smarcb1, Scube3, H2ab3, Chd7, Bend7, Amfr, Rab5c, Peak1, Acy3, Ldlrad1,
Acvr1, Kctd1, Cmah, Rnf10, Acbd5, Akr1b8, Scamp2, Arhgef4, Hycc1, Tm9sf4, Wdr53, Zc3h8, Akap9, Duox2, Elk4, Avp, Fam221a, Pstpip1, Ap5m1, Sik1, Slc12a1, Lamb2, Hs3st3a1, Pes1, Ubr1,
Ubxn1, Fas, Slc29a3, Gemin4, Tram1, Acsl5, H2az1, Evc2, Bscl2, Lrba, Slc47a1, Gnb2, Atg4b, Nrxn1, Cplx4, Rhag, Dll1, Dennd5b, Gna11, Kif5c, Ajap1, Arhgap42, Man2b2, Rabgap1, Abcd3,
Kiss1r, Psd3, Bcl2l15, Rundc3a, Skic2, Sema3f, Bloc1s4, Atp5mk, Arl5c, Dyrk1b, Dnaaf2, Wdr45, Cpap, Zfp579, Pcnx2, Pmepa1, Cep135, H2-T24, Qsox2, Rnf4, Ltbp1, Or9g4, Aqp1, Cdh4, C1qc,
Dbnl, Ctsa, Ift43, Magel2, Romo1, Dcun1d5, Cog6, Ggnbp2, Mcidas, Ywhab, Stag3, Tmem116, Itgb8, Fndc7, Synrg, Ltk, Atp13a3, Fbxo11, Prss21, Boc, Nfic, Jak1, Psmd5, Pax4, Kcnh6,
Ash2l, Syt17, Vps37b, Myzap, Vpreb3, Relb, Spg11, Wwox, Mgat2, Tmem167, Fam53a, Cldn12, Pitpnc1, Dpm2, Ceacam3, Kptn, Myof, Col4a5, Cxcl14, Prss53, Sptbn1, Dsg2, Il2ra, Wbp1l, Anp32b,
Calcoco1, Agpat2, Dcaf7, Usp54, Col4a2, Zmpste24, Atg7, Dsg1c, Rint1, Pear1, Hbs1l, Tmem161b, Rnf180, Btbd1, Gc, Adgrb3, Dcakd, Pgam5, Entr1, Cxcr2, Pla2g4e, Dpp3, Dnah5, Fkbp9, Hnrnpab,
Klf16, Nrxn2, Kcne3, Tars3, Tspoap1

Gene list: MP_ABNORMAL_CIRCULATING_TOTAL_PROTEIN_LEVEL
total circulating protein concentration is outside the normal range
Exact source: MP:0011888
